Organism: Xenopus laevis
Source: Gene Ontology annotations
Aspect: molecular function
Evidence codes: IEA electronic annotation

Genes annotated directly (2):
- ovca2.L (OVCA2, serine hydrolase domain containing L homeolog): enables, IEA
- ovca2.S (OVCA2, serine hydrolase domain containing S homeolog): enables, IEA

GO term: carboxylesterase activity
Catalysis of the reaction: a carboxylic ester + H2O = a carboxylate + an alcohol + H+.
Identifier: GO:0106435
Parent terms: is a carboxylic ester hydrolase activity
